# 19584277-Table2

Organism: Homo sapiens
Source: Harmonizome dataset GeneSigDB Published Gene Signatures
Set type: PubMedID
Association: gene-PubMedID associations by PubMedID of publication reporting gene signature
Measurement: association by data aggregation

Genes (28):
IL6 MYC KRT13 CXCL8 HRAS KRT8 KRT19 GJB2 KRT17 IL1B CLDN4 KRT18 COL13A1 KRT15 PTEN CLDN7 GJA1 IL11 IL1A CLDN1 CLDN12 KRT23 EGFR KRT14 BRAF
ERBB2 BRCA2 KRT16

Study: PMID:19584277
Link: http://genesigdb.org/genesigdb/signaturedetail.jsp?signatureId=19584277-Table2
